Disease: PAPA syndrome
Species: Mus musculus
Database: Alliance of Genome Resources disease annotations
Description: A syndrome that is characterized by pyoderma gangrenosum, pyogenic arthritis, acne and suppurative hidradenitis and heterozygous mutation in the PSTPIP1 gene on chromosome 15q24.
Identifier: DOID:0080519
Synonyms: familial recurrent arthritis; FRA; PAPAS; PYOGENIC ARTHRITIS-PYODERMA GANGRENOSUM-ACNE SYNDROME; pyogenic arthritis, pyoderma gangrenosum, and acne; pyogenic arthritis, pyoderma gangrenosum, and severe cystic acne
Parent terms: is a autosomal dominant disease; is a syndrome; is a acne; is a septic arthritis; is a pyoderma gangrenosum
Evidence codes: IEA electronic annotation

Associated genes (1):
- Pstpip1 (proline-serine-threonine phosphatase-interacting protein 1): implicated via orthology, IEA based on PSTPIP1 (Hsa)
